Froelich syndrome
Homo sapiens, Enrichr library Rare Diseases AutoRIF ARCHS4 Predictions

Set type: genes associated with a disease
Resource: https://amp.pharm.mssm.edu/geneshot/

Genes (200):
B3GAT1 F9 CYP8B1 RP4-608O15.3 AADAC GYS2 ACAA1 AGXT2 UGT1A4 SERPIND1 ITIH4 NUCB1 FGA F7 CIDEB WBP2 GATM ABCG8 C6 PARP10 TDO2 HGD STMN3 ANGPTL3 AIFM3
HABP2 AGXT ALDH4A1 CPN2 SLC22A1 ABCC6 PON1 MYO15B KNG1 PCK1 PDZD4 PPP6R2 ARHGEF10L AGT RBP5 TF UGT2B4 CYP2E1 ITPK1 CTDSP1 FGL1 KHK HAO1 CIC SERPINA1
DLG4 CYP4F2 ASPNAT BHMT RALGDS HP SERPING1 NR1H4 BAAT ACSM2A SERPINC1 SEC16B CYP4A11 ACAP3 SELENOP CES2 TNFRSF14 SERPINF2 SLC22A7 SEPTIN5 AMBP C8B ADH1A G6PC1 SAA4
ACOT12 ZNF358 FTCD PLGLB2 MAOB CYP4F12 MAPK8IP3 HPR PPP1R12C APOC4-APOC2 SGSM2 ALDH2 PROC SLC28A1 APOH DNAJB2 APOC3 MBL2 CFB ORM1 RAB11B CYP2C9 YPEL3 HNF4A CYP2C8
C4A PLG C5 C1RL MTND4P20 FMO3 FABP1 NR1I2 DPYS CYP2D6 CREB3L3 ALDOB ZMIZ2 SLC66A2 GDI1 ITIH3 ACSM2B LMTK3 UGT2B10 CYP2A6 ACSM5 TNK2 MST1 AC255361.1 WDTC1
CYP4F3 SLC38A3 SLCO1B1 ORM2 IGSF8 APOA5 GLYCTK CYP2C18 AFM BHMT2 C2orf72 CLSTN3 TLE5 NDRG2 SERPINA4 PRODH2 DGKZ UGT2B7 HRG SLC17A4 SLC9A3 ADH1B CTXN1 TMPRSS6 BRSK1
APCS SLC22A17 ABAT TMEM176A FGB ADH6 HPX ANG C8A C4BPA ADH4 C2 HSD17B6 FMO5 ITPKB SLC25A18 ASGR2 ABCB4 A1CF TOLLIP ADH1C C1orf115 HPD MAT1A MGRN1
GJB1 ARG1 SLC2A2 C4B INHBC OTC SHC2 SUN2 F11 BTBD2 ITIH1 ALB MAPK8IP1 AKR1C4 VTN CFHR2 CPB2 TMT1A UGT2B15 F13B CLIP2 ACOX2 PSD CFHR5 F2
